Transcription factor: NPAS3 (neuronal PAS domain protein 3)
Species: Homo sapiens
Database: ChEA3 tissue library, colon
Content: genes co-expressed with the factor in samples of this tissue

Co-expressed genes (300):
SOX11, RND2, GRIA1, PCDHGB6, RGMA, NHLH2, JAKMIP2, LRRC55, PAK3, ERC2, TLCD3B, SRGAP3, FAM181B, ATCAY, WNK3, ERBB4, DRAXIN, SLC6A5, CXXC4, B3GAT1, ASIC4, DSCAM, ARK2C, ARL10, OR5J1P,
PCDH15, GLIPR1L2, ZIM2, NR1H5P, CELF4, KLF17, MYEF2, RFX4, SERPINB13, ASTN1, FGF13, SLITRK5, PAK5, RP11-101B14.1, PARP15, RP11-33E15.1, CDH12, FRMPD3, CPAMD8, DNAJC18, EFCAB6, ADCY2, SRRM1P2, MDGA2, ABCC9,
CSMD3, RP11-106D4.3, CCND3P2, RP11-707M1.1, CCDC169, OPRM1, GPR137C, ZNF677, ANKUB1, AC063976.7, CTB-47B8.4, DPY19L2P1, PRDM5, DEFB127, SLC7A14, POTEC, TCTN1, RP4-775D17.1, C8orf74, RP11-402K9.1, PCDHA4, SLC25A51P3, HTRA4, CA14, CDC27P3,
RP11-805L22.2, ANKRD30A, LINC02898, TOPAZ1, C2CD3, VSTM2B, DCC, NTRK3, ADCY8, HMGB3P2, CCDC144BP, RPL7P34, PPP5D1P, NPM1P11, GAD2, CCDC160, RP5-1000K24.2, ATP1B4, FRRS1L, CDH7, RP11-395E19.4, PLA2G2C, ADAM32, SLC4A8, SFT2D3,
ZC3H11D, ROBO2, CLEC2A, CNTN6, DNAH8, ANKRD20A19P, TOGARAM2, CGA, EFHC1, FRMPD2, FGF12, ZNF382, ANKRD20A8P, OPHN1, TEX35, L3MBTL4, CTD-2651B20.4, MTCO1P21, ZDHHC15, KLHL33, RP11-354K4.1, AP3B2, TMPRSS11A, LDHAL6CP, RP11-864N7.1,
PCSK2, SLC1A2, SLC35G4, ACBD7, AC083899.1, RP11-574M7.1, CCDC122, ABCA9, OR11G1P, ZNF542P, TTC7B, SRD5A1, LLNLF-187D8.1, SRSF10P1, CRPPA, PA2G4P3, SCRG1, FYB2, NLRP8, CASP14, ZNF419, MPPED2, RP3-403A15.5, RP11-626K17.5, TAFA4,
COL19A1, ZNF480, ADAM3A, CTSLP2, SCN3B, ZNF445, RP11-91J3.1, ZNF780A, PTPRT, PCYT1B, MGAT4C, PRAMEF15, RPS4XP5, RILPL1, MTND4P25, MAGI2, ZSWIM5P3, CFAP251, OR52L2P, VN1R8P, DMRTC2, RPL7L1P9, TMC2, KRT18P59, FABP7,
SVOP, CYP4F8, RD3L, RP11-163O19.16, FBXO15, CADM2, CREG2, KIR3DX1, CLN5, OLA1P3, UNC13C, LCLAT1, GRIK2, ZNF568, CCDC144A, OR8B6P, RP11-406H23.5, HTN1, DNAH11, AC007204.3, L2HGDH, PGBD4, CALCR, DRC8, FIGN,
RP11-1396O13.13, ZKSCAN3, KCNV1, ARHGEF9, MTND6P20, OR8K2P, SCART1, KLRD1, SLC1A6, AC017081.1, AC017081.3, SHISA9, YWHAQP5, CTC-539A10.7, PCDHA9, TTC34, HSP90AB7P, MORN3, TCF23, ZNF626, SSTR2, GPM6B, FTO, TMPRSS12, AP002962.1,
PPP2R2B, LINC02210, ZNF493, XKR5, ICA1L, SLFN12L, TRAPPC3L, PNLIPRP1, SEC14L3, RUNX1T1, FAM228B, SCHIP1, PDYN, POU5F2, NEGR1, PDE4DIP, RP11-312A15.1, RP11-1016B18.1, TRMT9B, MEIOC, CACNB4, RBMS3, NMNAT1P1, CNBD1, GLB1L3,
HYDIN, ERVW-1, EPPIN, TRIM49B, CFAP69, SEZ6L, PRND, CYP1A2, FBXO40, FEZ1, HS6ST3, TMPRSS11B, NOPCHAP1, CFAP221, MTRFR, SEC14L6, MYO15A, NOS1, INTU, CEP89, RP11-386I23.1, SV2C, ZNF470, NKAP, LRP1B,
RP11-809N15.3, ZNF891, TPTEP1, RPL21P135, C8orf34, CACNA1A, ZNF546, TPH2, GALR1, BCL9P1, EI24P3, DYNAP, TMEM225, RP11-526D8.7, NXNL2, DAAM1, DENND2C, SPTLC3, CRYBB2P1, RP11-386B13.1, KCNB1, RP11-521P1.1, LIN28A, PAICSP2, MYLK3
